BANP (BTG3 associated nuclear protein)
Homo sapiens, TFLink, small- and large-scale evidence

Targets (673):
PFDN6, TTC32, AURKAIP1, SUPT5H, ENO4, POLR3G, VIPAS39, SMARCD2, SPC25, COPB2, ZFC3H1, MDH2, RACGAP1, PATL2, AKAP11, EIF5, HNRNPH3, NAA60, RPL10A, DCAF11, NUDT5, EHD1, UIMC1, PPP1R15A, COPS3,
MMS22L, RCC1, SLC39A1, NSUN3, SMG7, SEC62, PEX11B, DFFA, TRIM37, THTPA, PSMD10, WDR44, DDX60L, NANP, ABCF2, NUDT2, DDX3X, VMP1, LZIC, MORF4L2, PCMTD1, SPDL1, TADA3, RPL17-C18orf32, NOP58,
SVIP, EDRF1, NECAP1, TSPYL1, C6orf89, RBM39, SETD5, ZKSCAN5, ANKRD13C-DT, RPS28, MOB1A, CCDC77, TMEM11, LIN7C, HSPB6, RPS11, MRPS18B, SUPT16H, CBY1, PFKFB2, PAXBP1, STRIP1, ADNP, RALBP1, IFT80,
PARP2, TMED7, ATP5MC1, NANS, NUCLEOLIN, SHC1, NUDT19, CCT5, ZFHX2, DRG1, RSL24D1, R3HDM1, FSIP1, POLR2E, SNRNP70, FTO, EIF1AD, CDC123, MPC2, GCLC, BZW1, ZFP91, ZNF219, RFC5, SMC1B,
DRC4, LRRC28, PSMD2, ERGIC2, USP54, NFATC3, CAMK2D, RPL4, TRA2A, MATR3, CETN2, SCAMP3, SNX5, ADNP2, RPS15A, ZDHHC5, NMT1, ATF4, DENR, CDC20, TBC1D17, B2M, RTBDN, ASXL1, SLC7A7,
SRRT, ZNF286B, CENPU, THAP2, GPN3, MSH5, ETFA, WWOX, SSR4, KIF3A, RBM26, NKAP, FAM111A, MRPL52, SPRTN, MTR, MGRN1, CDK12, TARDBP, ABCC10, IDH3G, GOLGA8B, MFSD8, GOLGA5, TBCCD1,
SLC12A2, USP53, CENPC, PRR4, ANKFY1, LYRM7, NAA35, THAP1, TAB3, ZFHX4, INTS13, ANKRD54, DCAF6, ATP5PB, DNAJC27, SPTY2D1, PPM1G, ZBED11, POLR2B, CERS5, ZNF414, PPP1R12A, RPL17, CEP350, ATF7,
MKKS, DNTTIP2, STK38L, MAU2, IKZF5, HBG2, AGBL3, SLC35B4, PPCDC, TCEANC2, LRSAM1, FGFR1OP2, EIF4A3, CLPB, TYW1, SERBP1, ZRANB3, SMARCA5, ATG4A, ALKBH2, DCTN2, DBR1, ARFIP2, MICU2, SAP18,
MDH1B, CD2AP, RXRB, GOLT1A, SOWAHC, NAA38, RRAGA, INKA2, ZNF286A, GPATCH3, ATF2, MBLAC2, CCNC, WDR73, DCAF16, MTMR8, THAP9, FUBP1, PHF5A, ERCC6L2, NOP14, CAB39L, ZNF346, NFIC, DDX19A,
FAM135A, SLC25A33, SIPA1L1, FASTKD2, SEC31A, RPS2, IL10, ULBP3, RBM15, BTBD10, SPTBN4, FDPS, WDR46, PIBF1, TAOK1, IREB2, MAFF, PRH1, UFC1, NUP37, BKGD, DHFR2, SC5D, SLX4IP, RPS15,
EXOC8, NKRF, BANF1, NCAPG, AGA, TRAPPC2B, CDKN2D, SMARCAD1, SRSF5, RPL7A, NRBF2, CHURC1, TUBGCP6, IFT46, HBE1, HNRNPK, MAD2L1, PDRG1, TSPYL4, PSPH, SCAMP5, ATPSCKMT, RPIA, PPIL3, OR51B5,
HELQ, ICAM5, EIF3L, EIF4A2, PDE12, RELCH, SMG5, PURA, SCML1, THADA, SGSM2, TPD52L2, POLDIP3, MICOS10, C1orf74, CCDC28A, ATP5F1C, ETFDH, TGOLN2, TP53RK, PRPF4, ZNF559, ZNF177, ADSS2, DHX37,
NPM1, TAS2R14, TCF3, ZNF317, NDUFB6, DZIP3, CCDC47, ERLIN2, MAGOHB, FZD6, UBE2D2, POLA2, NKTR, ADAT1, CLP1, WRAP53, POLE, PIK3R2, NMRAL1, CCM2, IFT27, CUL3, ASH2L, PSMD9, CCDC28A-AS1,
YIPF3, GTPBP2, TEX9, RFC3, MAK16, TXNDC9, RNPC3, PTGES3, TMEM18, TRAPPC1, FAM174C, PSMD5, GIPC2, TAF7, DIDO1, TMEM102, IMP3, CHAF1A, CLPTM1, INTS9, ZNF79, LARS1, LSM8, RNF121, FKBPL,
TAS1R1, PTGR2, LUC7L2, TMEM107, MTRF1L, NOL9, CDC5L, UBR3, NMNAT1, TIPIN, ARF3, CIAPIN1, SRP19, RPS19, SENP7, PIPOX, INO80, HCFC1R1, CCT8, CYB5D1, RPL24, WDR89, PXMP2, CCNG1, STXBP4,
EXOSC10, PNN, LIN37, FAM76A, DNAJB11, SLC15A4, ACO2, RHOC, AHSA1, TIMM10B, TMEM79, NFYC, UMAD1, ZNF827, TXNL1, RPL26, NSDHL, UHRF2, CTDP1, KIAA1191, C5orf24, CHURC1-FNTB, ANKRD13C, ZKSCAN2, SEPTIN10,
CNTROB, CAND1, RAB1B, SMNDC1, CACYBP, HUWE1, GORASP2, DCAKD, UPF3A, MAP2K2, SETDB2, PUF60, SLU7, HOMER2, TICAM2, TMEM245, PRKAB1, KIN, HSBP1, FAM227A, SHPRH, AKT1S1, PIH1D1, USP39, GOLM2,
CCT6A, TMEM59, EFHC1, SRSF10, BCAS3, SLC39A9, MTFR1L, SMARCAL1, IFT74, DNAAF11, NDUFA11, SIL1, ITGB1BP1, ANAPC5, LPXN, PRPF19, CEP128, PHB1, TRAPPC2, RPL23A, PIGN, CKS1B, EDEM3, ADISSP, ARPC4-TTLL3,
GRK4, GPR146, PPP4R3B, SBNO1, OFD1, DDX56, CYB561D1, CIP2A, SKA3, RPS3A, WDR77, AHCTF1, EMP1, ZC3H12A, SAXO1, RAB33B, ZNF416, ZNF566, SMC4, MCCC2, RPL27A, KBTBD8, WBP1L, C4orf46, DNAJB4,
TUBGCP5, RPS7, SLC39A7, GPBP1, SLC25A26, ASNSD1, RAPGEF6, GID8, PPP1R10, DHX16, LSM14A, SEC22C, WDR27, WDR59, PTPN1, SNRPC, FBXL19, SNRPG, WDR6, ACADSB, RAMAC, RIBC1, ASPH, FBXL5, RICTOR,
ATN1, METTL2B, RIC8B, MRPS14, NSRP1, MRPL12, HSPH1, PROSER3, METTL16, CCNT1, ASDURF, RMI1, RBPJ, MAD1L1, CCNH, ERH, PTPN4, RNF167, MRPL57, MTMR14, HMBOX1, ZCCHC14, ETV5, GSTO2, KSR2,
COX7B, CPSF3, ZFP91-CNTF, CREBZF, RPL12, MED1, MBTPS1, TAF1D, TBC1D5, BANP, BRI3, MGME1, XPC, ATF7-NPFF, U2SURP, GPR19, ETF1, HERC1, HSPA4, FAM216A, RPP38, RPS6, JOSD2, RPS9, MRPS18C,
MYSM1, ANKRD49, CHUK, ABI1, IFRD1, COX11, GLCE, VDAC3, MRPS7, SEPTIN7, TTC14, FANK1, PARPBP, IGSF5, C6orf120, COQ9, CDC6, MTHFD1, AKAP1, NOC3L, SF1, TIMM22, NOP16, RAB5C, DGUOK,
TECPR1, ABHD18, GTF2A1, SUGT1, KBTBD6, LTV1, ARPC4, BUB1B, SUGP1, SSR1, DSE, TMEM183A, TMEM209, PRDX1, BLVRB, TASOR2, GDI2, CLIC1, ACCS, RPA3, NCOA4, GRWD1, POP7, MICOS10-NBL1, DARS1,
TP53, RC3H2, SLC25A11, CNPY2, GGA1, PPOX, RIBC2, BBS5, BCLAF1, DMXL1, MTAP, EIF5B, NPR3, TROAP, NOL11, MAD2L1BP, KPNA2, TTC23, YOD1, HIBCH, COASY, GMPPA, PABIR1, CUL5, RPGRIP1L,
ZWILCH, EMD, CDC26, CSDE1, DIS3, STYXL1, DDX42, SEC23B, UGGT2, SUCLG1, GSK3A, PHF12, PKIG, CNNM2, TMCO1, GAN, SRCAP, BAZ2A, EEF1G, PLSCR1, POLR1C, HSF1, KIF18B, MRE11, ZW10,
ZZZ3, TSR1, MED22, ERICH6, MARCHF7, MAP3K7, SMC1A, MAPK14, ZNF609, PA2G4, GGA3, UPF3B, UBE2D3, ESCO2, QRICH1, PTRH2, ZNF547, NDUFA7, WDR19, CENPT, GBF1, HMOX2, THAP7
